BLNK (Homo sapiens): relations recorded in MSigDB transcription factor motif sets

BLNK has its expression controlled by BPTF; ETS1; ETS2; ETV4; FOXA1; IRF1; POU2F1; SREBF1; STAT1; STAT2; STAT4; STAT5A; TCF3; ZNF384.